Factor: Gadd45a (growth arrest and DNA-damage-inducible 45 alpha)
Species: Mus musculus
Database: ChIP-Atlas target genes
Method: ChIP-seq peaks within 5 kb of the transcription start site, averaged over public experiments; at most 1,000 genes are listed

Genes ranked by mean peak score (31):
Tcstv3 Cldn34d Brox Aida Tmem125 Asmt Oasl1 Kpna1 Il31ra Cdh12 Ulbp3 Abhd6 Tas2r134 Trim50 Ier5 Hdx Vmn2r102 Hnrnph1 Sspn Ankar Rad23b Csf2ra Cotl1 Sfi1 Eif4enif1
H4f16 H2aj Btbd19 Nfe2l2 Rpia Mmp10
